Organism: Rattus norvegicus
Source: Alliance of Genome Resources disease annotations
Evidence codes: IEA electronic annotation

Associated genes (1):
- Gas2 (growth arrest-specific 2): implicated via orthology, IEA based on GAS2 (Hsa)

Disease: autosomal recessive nonsyndromic deafness 125
An autosomal recessive nonsyndromic deafness characterized by congenital nonsyndromic sensorineural hearing loss hat has material basis in homozygous mutation in the GAS2 gene on chromosome 11p14.
Identifier: DOID:0061124
Synonyms: autosomal recessive deafness 125; DFNB125; HEARING LOSS, AUTOSOMAL RECESSIVE 125
Parent terms: is a autosomal recessive nonsyndromic deafness
